GOBP_REGULATION_OF_MEMBRANE_REPOLARIZATION_DURING_CARDIAC_MUSCLE_CELL_ACTION_POTENTIAL
Mus musculus, MSigDB 2026.2.Mm, GO biological process

regulation of membrane repolarization during cardiac muscle cell action potential

Exact source: GO:1905031

Members (5):
Sptbn4 Casq2 Flna Rnf207 Kcne3
